ZMIZ1 (zinc finger MIZ-type containing 1)
Homo sapiens, ChIP-Atlas target genes

Method: ChIP-seq peaks within 1 kb of the transcription start site, averaged over public experiments; at most 1,000 genes are listed

Genes ranked by mean peak score (1000):
MOB1B, POLDIP3, VILL, DNAJB4, WDR74, NFE2, TTI2, C12orf57, SIRT4, BNIP3L, IL1R1, MARCHF2, GYPB, LYL1, ADARB1, DNAJB2, ST6GAL1, TAL1, MAN2A2, GYPE, PPOX, H4C11, HDAC6, KIAA1586, CMIP,
RFX1, GP1BB, MTRNR2L2, SLFN14, RIPOR3, C21orf58, FKBP8, TFR2, H4C12, C3orf86P, PRDX1, H4C3, H3C2, GYPA, SACK1A, MTRNR2L8, ZNF451, SDE2, CHCHD2, ANK1, PRR5, IER5, HMBS, HERC1, HEXIM1,
UROD, HMX3, SRSF2, MFSD11, TOP3B, ZBTB4, RGPD2, RGPD1, POLR2A, HEMGN, CA1, H2BC11, H2AC11, H2BC17, H2AC17, ZSCAN31, FUS, H4C15, H4C14, TCP11L2, MST1, HSP90AB1, CCDC80, SRSF7, RUNX1T1,
CNKSR3, SEPHS2, PI16, H2AX, SPMIP8, TMBIM1, H3-3B, EIF4A2, PCIF1, MRPS18B, SPN, H4C4, FAM53C, CDC25C, H4C5, TMEM9, CD59, DDX5, RPS12, SAMD4A, UBASH3A, SRSF3, CALM2, RHBDD1, MTRNR2L9,
CASS4, BTG1, TXNIP, NUP214, GDF15, RPS20, S100Z, BRD2, PRAME, NXF1, WRN, MAP1LC3B2, HSPA1B, MRPL40, HIRA, TUBB4B, ERMAP, H4C2, RHOT1, RPS27, PLSCR2, H2BC4, H2AC6, H2BC12, H2AC12,
SAV1, TRAF7, ARHGAP4, TMPPE, POU2F3, GLB1, GP6, CSKMT, C11orf98, JUNB, H1-4, SFPQ, TMCC2, ARL15, EEF2, SPINK4, SKP1, HSPA5, RPLP0, MAT2A, SPECC1, NPAS4, ARRDC3, ABCC5, EEF1A1,
DDIT4, RPLP1, PABPC1, INTS6, TUBA1C, SNAP29, PI4KA, KEL, SLC3A2, SLC38A8, AMD1, HNRNPA2B1, CBX3, TOR1AIP1, MYLIP, H1-2, PBLD, HNRNPH3, ZBTB37, ITPR1, RPL12, LRSAM1, FTL, DAB2, JPT1,
CAT, TBL1X, ZNFX1, KMT5A, RCC1, SLC14A1, GADD45B, MTRNR2L10, ASH1L, RPL3, RPL10, NABP1, SPDYC, GTF2B, PRXL2B, GLUL, TMEM87B, YJU2, GBA1, CYCS, GTF2A1, IFRD1, HSPA1L, HSPA1A, SLC25A51,
LUC7L2, NPM1, HLTF, ARL6IP1, POLR2J3, CARHSP1, H2AC19, H2AC18, BLVRB, SERPINB9, WDR1, H4C8, CCRL2, RSRP1, POLR3D, H3C15, H3C14, TMEM242, TUBA1B, TBX19, H2BC8, H2BC21, H2AC8, H2AC21, H2AC20,
WNK4, PPP1R15A, EIF4G2, FSCN1, RPS2, OBSL1, INHA, BMS1, MKNK2, CTNNB1, TMEM64, ASIC4, HK1, YWHAH-AS1, ZCWPW1, MEPCE, ZNF510, CALM1, RBMX, SNAI1, RPL15, NKIRAS1, H2AZ1, EIF2D, TLE2,
RABEP2, RILP, MCL1, LZTR1, HNRNPAB, RHCE, CAB39, MRPL21, IGHMBP2, SSBP1, RPL11, RHAG, DHX9, ACTB, CETN3, ZC3HC1, UBB, PITHD1, SF3A3, EIF1, CPQ, CHPT1, RPS26, OR2AT4, NDUFAF1,
SPTB, BROX, AIDA, NASP, H3C10, H1-10, ING1, SEC13, RPL13A, ZNF280A, NMNAT1, LZIC, CCNL1, DAAM1, KANSL3, STMN1, NUF2, INO80C, DDIT3, CIRBP, TRUB2, NOS3, COQ4, ATG4D, TGIF1,
TAF4, SGK1, DMTN, GCK, TFRC, B2M, ICAM2, VWA7, UBE2S, SYNRG, JUN, AARS2, MTRFR, ANO10, ABHD5, P2RX6, NDUFS7, KDM4A, ATF3, EPB42, DUSP1, USP6NL, TRMT2A, TMEM259, RANBP1,
RAB3IL1, COXFA4, TTC4, STX16, RTL10, GNB1L, AQP8, CBFA2T3, AFF1, TRIB3, DSTYK, TRIP4, PAFAH2, GRAP2, RPS8, NBEAL2, FOS, SLC18B1, F11R, USP9X, RBM28, NME1-NME2, NME1, RBBP5, KLF6,
HNRNPH1, FZD1, SLX9, TRMO, TOB1, RINT1, PTPA, LRIF1, CRAT, RBM14-RBM4, RBM14, SNAP47, SLC39A3, PSMD5, JMJD4, ZSCAN30, OPA1, DNAJB1, UBC, RPS6, PTMS, NDUFB7, GTF2H3, EIF2B1, SPI1,
SLC45A4, RRM2, RPS10-NUDT3, RPS10, MED15, FMC1-LUC7L2, FMC1, BFAR, ATF4, TUT1, SH2B3, POLR2J, DRAP1, C11orf68, WASHC2C, VASP, TNRC6B, EDC4, ABCB6, GTF2H2C_2, GTF2H2, RPL13, POLR3B, OAZ1, SLC1A5,
H3C4, H2BC7, H2AC7, HAPSTR1, ALDH16A1, STK17B, SMG8, RPL22L1, PARP2, KLF1, AP1M1, ABCF3, TSPAN10, NPLOC4, CITED2, MAPK1, ID2, KLHL20, GTF2H2C, ZNF425, ZNF398, TRIM6-TRIM34, TRIM6, TRIAP1, LARS2,
CIZ1, C19orf48P, SSBP2, SLC38A2, TRIM28, MTRNR2L6, SRSF5, MYO18A, UQCC6, ALKBH7, TMC6, PCGF5, NRBF2, FRA10AC1, CRKL, ADPRS, INTS12, HMGA1, GSTCD, SMARCD2, PPP1R8, EHD1, ANKRD40, THAP7, MYC,
SLC25A37, PPP6R1, DPP9, PEX3, LRCH4, FBXO24, ADAT2, VPS52, TMEM128, SFT2D2, RPS18, NDUFAF3, DALRD3, ANPEP, POLR2J2, FOXJ3, CECR2, TATDN3, STAU2, RPL8, RPL10A, POLR2C, PABPC4, NUFIP2, NSL1,
NR1H3, GSE1, AP3S2, ACP2, TTC39A, TSEN15, OR52A1, MTF2, DCLRE1B, CCAR2, AP4B1, VAMP1, PRRG2, NOSIP, MRPL1, MKRN3, ATP5MF-PTCD1, ATP5MF, P4HA1, NUP62, IL4I1, CPSF1, ATF5, SPTA1, UCHL5,
SLC30A6, RO60, RABGGTB, HERPUD1, GPR137, COPS4, C18orf21, BAD, DGCR8, DDX19B, AARS1, ZFAND5, CKS2, ZNF391, IFT56, TBC1D19, NCOA4, ISG20, AURKAIP1, YARS1, S100PBP, HSP90AA1, EHBP1L1, TMEM209, SRSF6,
RABGGTA, DRC8, SCAND3, UGGT1, COMT, SPAG9, MBTPS2, PPIL2, MFAP3, TSLIG3B, FAM114A2, CSTPP1, TENT5C, SLC2A3, ZBTB45, SLC25A16, RPL37, UBE2L3, SLC7A11, STK40, LINGO1, DRG2, CYP3A5, VPS25, SQSTM1,
ZNF621, TDRD7, LBH, KCNH2, HTR5A, SNRPB2, SLC25A3, COA6, VDAC3, TBL2, H2BC26, H2AC25, ENKUR, DEF6, TOMM5, TNPO3, RPSA, ST7, SEC22B, MYO1C, HMGB2, WRAP53, TRIB1, TP53, RBSN,
COMMD2, IFT38, TMBIM6, RRP15, RPL5, DMAP1, TVP23B, KCTD5, DPY19L4, C19orf53, USP42, SLC35E2A, SIRT1, MRPL53, JMJD1C, IQUB, GAB3, FOXO3, CFL1, C5orf34, ARCN1, ANP32E, TATDN1, TACO1, OAT,
NDUFB9, MMADHC, KYAT1, ZNF595, SLTM, KANSL2, AKIRIN1, ZNF74, TMEM41A, RPL6, PTGES3, NNMT, SESN2, NIP7, MED23, MAST4, ID1, CSDE1, COG8, SEPTIN5, LAMTOR5, CBLL1, B3GALT4, STX18, SRRT,
PXT1, PARK7, KCTD20, CEP68, BRK1, BAIAP2, XKR7, TMSB10, SLC33A1, MORC3, MFAP1, JUND, TCFL5, SRRM3, INO80B, DUXB, DNAJA1, ODAD1, APTX, ZNF92, TAF12, SYCE2, SOD1, RLF, RAD54L,
DPP8, ZC3H10, UNK, MAN2C1, KIF22, HNMT, USP30, UBFD1, TNXB, REX1BD, POLR3E, FNBP1L, EPC1, EARS2, SAR1B, RNF168, RNF166, KRTCAP3, CTU2, AAAS, SAAL1, RAD23A, NOC4L, MAD2L2, INTS5,
DDX51, SLC25A4, SEC24C, MRPS33, MARCHF8, KIF2C, RPL41, RNF145, NUCLEOLIN, CCT7, TM2D3, KDM1A, EXOSC9, DHX8, C17orf75, ARL8B, RPS3, RPS24, PKM, GCFC2, DNAJC2, ACBD4, YIPF2, TIMM29, SACM1L,
HEPH, TSFM, H2BC15, H2AC15, FTH1, BBLN, BNIP1, ILF2, ESYT2, EIF1B, DCAF10, TANK, SDC4, RPL7A, RFESD, OGFOD2, MED22, DGAT1, ZNF786, WDR36, TPI1, RNPS1, RBM45, KIF3B, HTRA2,
CWC25, CMTR1, TAF1D, SP1, SDF2L1, RFWD3, NSUN4, MAFA, IBA57, GTF2IRD2, BKGD, ATP5F1B, ACSL3, ZC3H12A, SRP72, PNP, GPR146, ENO1, COPB1, CCNB2, TCP1, TACC1, SCRIB, SARAF, MRPL18,
JAGN1, ATP2C1, ANKRD17, AKIRIN2, YTHDF2, TMEM69, RTN3, OSBPL3, NFAT5, LTA4H, KMT2D, KIF27, H2BC5, GPBP1L1, AKR1A1, TRIM25, SSNA1, RPL35A, MRPS15, MRPL16, IQCH, DRC9, GDI2, GAR1, CEBPA,
ANAPC2, AAGAB, UBXN10, RNF141, PNMT, PLA2G2C, HSPE1-MOB4, HSPE1, HSPD1, GLS, GLO1, TSSK6, RPS7, PSMD8, NDUFA13, LRRC37A3, HES1, EXOSC6, TAF6, RPL7, RDH10, HNRNPA1, FAM133B, CNPY4, CBX5,
BSDC1, VARS1, PTCD3, POLR1A, NCOA7, LOC388282, LATS1, GSTP1, DDX3X, ZNF3, XPO5, STIL, RPL39, POLH, SACK1D, ETS2, BZW2, ANKMY2, ZNF609, XPC, TTC14, TJP3, RPL36A-HNRNPH2, RPL36A, RAB11A,
PSMG1, PPM1F, PMPCB, PHF19, LSM3, FBXW2, CSRNP2, CPXM1, BTK, ZNF2, ZNF143, USP53, TMEM18, TM2D1, KIF15, KIAA1143, GID8, DIDO1, INTS15, YTHDC1, SPC24, RPS5, RPA2, FDX2, EIF4A1,
CLTC, TTC33, TEFM, RAB11FIP1, NUP133, MRPL58, H4C9, EZR, ADNP, ZNHIT3, ZNF891, ZNF10, ZBTB40, VTA1, PDSS2, NMBR, LY6E, KTI12, ID3, HACL1, FRG1, DHRS13, CNOT11, BTD, ZNF202,
VPS37D, SLC35F5, SF3B6, RRP1, PDAP1, N4BP3, FAM228B, CS, COX18, BUD31, BCLAF1, AMPD3, ZER1, USP54, UBIAD1, TIPIN, SURF6, SINHCAF, RPS15, NVL, NPAT, HIBADH, GOSR2, GADD45A, DUS3L,
COX7A2L, ATM, ARL5A, ZNF138, TMEM183A, RAB3GAP1, MYSM1, KCTD7, IQSEC3, COX8A, CLSPN, BTBD1, PRSS16, PRICKLE4, NFE2L2, GPHRA, FRS3, DIP2A, TPK1, TNFSF9, TMEM222, SNX18, SMIM14, SAMSN1, RPL14,
PDCD6IP, NOL8, NAGK, MKRN2, MED4, KLHDC10, CENPP, ZNF341, SECISBP2L, RPL28, PPM1G, MARCHF7, LLGL2, HBP1, H6PD, GORASP2, EGLN3, CCDC88A, CADM2, TTC32, TOB2, SCAND1, RBBP6, PPDPF, NUP54,
MRPL39, KCNC3, GATAD1, EAPP, AMDHD2, ULK4, TAS1R1, PRPF18, NOL9, NAMPT, HNRNPDL, H2BC13, H2AC13, ENOPH1, ARHGAP22, UTP3, TAF8, STAT3, RFC2, MOB4, LRPAP1, JRK, HBS1L, FOSL1, DARS2,
CENPL, AZIN1, ZC3H6, TRAF6, THAP5, RAG1, R3HCC1, LDLR, G3BP1, DNAJB9, CDC6, BPGM, ABCA3, TRA2B, SNRPB, SAMD4B, RTN4, RPS3A, PRPF40A, PPIH, PARL, OIP5, NUSAP1, NR1H2, NOL11
